positive regulation of fever generation by positive regulation of prostaglandin secretion
Sus scrofa, Gene Ontology annotations

Any process that increases the rate or extent of fever generation via positive regulation of the frequency, rate or extent of the regulated release of a prostaglandin from a cell.

Identifier: GO:0071812
Parent terms: is a positive regulation of fever generation; is a positive regulation of prostaglandin secretion
Aspect: biological process
Evidence codes: IEA electronic annotation

Genes annotated directly (2):
- TNFRSF11A (TNF receptor superfamily member 11a): involved in, IEA
- TNFSF11 (TNF superfamily member 11): involved in, IEA
